Organism: Homo sapiens
Source: miEAA, NPInter precursor

microRNAs (5):
hsa-mir-107, hsa-mir-148a, hsa-mir-148b, hsa-mir-6838, hsa-mir-98

microRNA set: AC008865.1
